Disease: Optic Atrophy 13
Species: Homo sapiens
Database: Rat Genome Database disease ontology annotations
Identifier: DOID:9005656
Synonyms: OPA13; optic atrophy 13 with retinal and foveal abnormalities; optic atrophy with negative electroretinograms
Parent terms: is a Hereditary Optic Atrophies
Evidence codes: IAGP association of genotype and phenotype

Genes annotated directly (1):
- SSBP1 (single stranded DNA binding protein 1): IAGP from ClinVar; IAGP from OMIM; IAGP from ClinVar PMID:25741868
